Organism: Homo sapiens
Source: Probes & Drugs

Targets (9):
- HSD17B10 (hydroxysteroid 17-beta dehydrogenase 10): biochemical pActivity 4.5
- ALDH1A1 (aldehyde dehydrogenase 1 family member A1): biochemical pActivity 4.55
- CYP1A2 (cytochrome P450 family 1 subfamily A member 2): biochemical pActivity 8.15
- LEF: biochemical pActivity 5.1
- TSHR (thyroid stimulating hormone receptor): biochemical pActivity 4.9
- CYP1B1 (cytochrome P450 family 1 subfamily B member 1): biochemical pActivity 8.7
- CYP3A4 (cytochrome P450 family 3 subfamily A member 4): biochemical pActivity 5.0
- HPGD (15-hydroxyprostaglandin dehydrogenase): biochemical pActivity 4.9
- CYP1A1 (cytochrome P450 family 1 subfamily A member 1): biochemical pActivity 7.39

Compound: PYRENE
